Disease: purine-pyrimidine metabolic disorder
Species: Homo sapiens
Database: Alliance of Genome Resources disease annotations
Description: An inherited metabolic disorder involving dysfunction of purine and pyrimidine metabolism.
Identifier: DOID:653
Synonyms: inborn errors of purine-pyrimidine metabolism; purine-pyrimidine metabolism, inborn errors
Parent terms: is a inherited metabolic disorder
Child terms with annotated genes: adenylosuccinase lyase deficiency (1); orotic aciduria (2); xanthinuria (3); adenine phosphoribosyltransferase deficiency (1); poor metabolism of thiopurines (2); phosphoribosylpyrophosphate synthetase superactivity (1); gout (15); dihydropyrimidine dehydrogenase deficiency (2); Lesch-Nyhan syndrome (3); adenosine deaminase deficiency (2); purine nucleoside phosphorylase deficiency (1)
Evidence codes: IAGP association of genotype and phenotype

Associated genes (4):
- ATIC (5-aminoimidazole-4-carboxamide ribonucleotide formyltransferase/IMP cyclohydrolase): implicated, IAGP PMID:15114530
- DPYS (dihydropyrimidinase): implicated, IAGP PMID:9718352
- PNP (purine nucleoside phosphorylase): implicated, IAGP PMID:3029074
- UMPS (uridine monophosphate synthetase): implicated, IAGP PMID:9042911

Further genes annotated to more specific terms (27):
- XRCC1 (X-ray repair cross complementing 1)
- IL33 (interleukin 33)
- APRT (adenine phosphoribosyltransferase)
- XDH (xanthine dehydrogenase)
- MMP2 (matrix metallopeptidase 2)
- CAD (carbamoyl-phosphate synthetase 2, aspartate transcarbamylase, and dihydroorotase)
- UMOD (uromodulin)
- MOCOS (molybdenum cofactor sulfurase)
- ADRB3 (adrenoceptor beta 3)
- UOX (urate oxidase (pseudogene))
- MMP9 (matrix metallopeptidase 9)
- HP (haptoglobin)
- ADA (adenosine deaminase)
- AOX1 (aldehyde oxidase 1)
- PRPS1 (phosphoribosyl pyrophosphate synthetase 1)
- ADSL (adenylosuccinate lyase)
- A1CF (APOBEC1 complementation factor)
- ADA2 (adenosine deaminase 2)
- DPYD (dihydropyrimidine dehydrogenase)
- LPA (lipoprotein(a))
- HPRT1 (hypoxanthine phosphoribosyltransferase 1)
- TPMT (thiopurine S-methyltransferase)
- NUDT15 (nudix hydrolase 15)
- ABCG2 (ATP binding cassette subfamily G member 2 (JR blood group))
- MMP3 (matrix metallopeptidase 3)
- SLC17A3 (solute carrier family 17 member 3)
- TRPA1 (transient receptor potential cation channel subfamily A member 1)
